# ES4

Organism: Homo sapiens
Source: Enrichr library DepMap CRISPR GeneDependency CellLines 2023
Set type: genes whose CRISPR knockout reduces the fitness of a cancer cell line
Resource: https://depmap.org/

Genes (376):
ABRAXAS1, ACD, ACKR4, AGAP2, AK2, AKTIP, AMY2A, ANKRD11, ANKRD49, AQP12B, AQP7, ARF6, ARHGAP27, ATP23, ATP5MC1, ATP5MC2, ATXN7L3B, B4GALT5, BACH1, BAP1, BARD1, BAZ1B, BCL2L12, BLTP2, BNIP2,
BNIP3, BRAT1, BRD2, BRIP1, BTAF1, C17orf58, C18ORF21, C9orf78, CA5A, CACYBP, CAPZA1, CBLL1, CCDC12, CCDC137, CCDC74B, CDC25A, CDH24, CELA2A, CELA3A, CEND1, CENPO, CENPP, CENPX, CEP131, CEP97,
CHTF8, CIDEB, CIP2A, CIRSR, CITED2, CKS2, CLDN6, CMC1, CNOT9, COIL, CPAMD8, CPSF7, CTSG, CWC25, CXCL1, CXCL2, CYB5R4, DCP2, DDA1, DEFB129, DHRS1, DHX35, DIAPH3, DIPK2B, DNAJB6,
DNAJC19, DPH1, DRAP1, DROSHA, DSTN, DUXA, E2F3, EEF1A1, EEFSEC, EHMT2, EIF4E2, EIF4H, EIF5AL1, ELMOD3, ELOF1, ENSA, ERBB2, ERBB3, ERCC6L, FAAP100, FAAP24, FAM229A, FAM25A, FANCA, FANCD2,
FANCI, FAR2, FBLIM1, FCGR1A, FCGR2B, FERMT2, FIS1, FLI1, GABARAP, GATAD2A, GGT1, GJA1, GJA3, GLRX3, GRAP, GTPBP2, GZMH, H2AC25, H2AC7, H2AC8, H2BC17, H3C11, H3C4, H3C7, HAPLN2,
HAPSTR1, HEATR3, HID1, HNRNPA1, HNRNPA1L2, HNRNPA2B1, HOXD13, HSF1, HSP90AB1, HSPA13, HUS1, IER3IP1, IGLON5, IL9R, IMMT, INHBE, INS, INTS10, INTS13, INTS14, INTS15, INTS4, IPPK, IREB2, JMJD6,
JUN, KATNB1, KCNJ9, KDM8, KIAA1143, KIAA2013, KIF18B, KIFBP, KLF17, KLHL11, KNTC1, KPNA4, KRT8, KRTAP10-9, KRTAP5-1, KRTAP5-3, LAGE3, LCE1F, LCE2C, LCE3A, LEMD2, LENG8, LGALS9, LIAS, LIG1,
LMNA, LPCAT3, LSM12, LSM14A, LST1, LTB4R, MAF1, MAGOHB, MALL, MBLAC1, MCMBP, MDM2, MDM4, MEAF6, MED15, MIOS, MPHOSPH6, MPHOSPH8, MTRF1L, MXRA7, NASP, NCOA4, NDE1, NDUFAF2, NFE2L3,
NFRKB, NME2, NOSIP, NOTO, NPB, NPM1, NR2C2AP, NSMCE1, NSMCE2, NXT1, OGA, OLFML2B, ORC3, PAX9, PDCD5, PDS5A, PEAR1, PHF23, PIGC, PIGH, PIK3R4, PLEC, PLEKHM1, PNKP, POC1A,
POLE3, POLE4, POLR1G, PPCS, PPM1D, PPM1G, PPP1R3E, PQBP1, PRDX2, PRRC2A, PSME3, PSMG1, PSTK, PTBP1, PTGES3, RAB18, RALGAPA1, RANBP1, RANBP3, RBM10, RBPMS, RBSN, REV3L, RFWD3, RHBDF1,
RHOA, RHPN1, RILP, RIPK3, RMI2, RNASEK, RNF168, RNF212B, RPL13A, RPL15, RPL21, RPL23A, RPL35A, RPL36A, RPL6, RPL7L1, RPS10, RPS2, RPSA, RRN3, RSPH9, RTTN, SAFB, SCG5, SCNM1,
SCYL1, SEPHS2, SETDB1, SIGLEC11, SLC25A28, SLC25A38, SLC25A5, SLC38A2, SLC6A8, SMIM3, SMPD4, SMS, SNAP29, SNRPD3, SOCS3, SOCS5, SOWAHC, SPCS1, SPRR1B, SPTSSA, SRSF9, SSBP3, STARD7, STN1, SUMO2,
SYNCRIP, SZRD1, TACC3, TADA2A, TAX1BP3, TCERG1, TEN1, TEPSIN, TGFBRAP1, TIPRL, TMCO6, TMEM167A, TMEM216, TMEM230, TOX4, TP53I3, TRIM11, TRIM54, TRIM61, TRIM8, TSEN34, TSLIG3B, TUBA3C, TUBD1, TUBE1,
TXNDC17, TXNRD1, TYRO3, UBE2D4, UBE2G2, UBE2J2, UBE2S, UBE2T, UBE2V1, UBE4B, UCHL5, UNC50, UQCR11, USP1, USP18, VCF2, VCPIP1, VEZF1, VOPP1, VPS16, VTI1B, WAC, WBP4, WDR36, WDR48,
WDR70, WDR73, XAGE3, XRCC1, XRCC2, YEATS2, YPEL3, YTHDF2, YWHAG, YWHAZ, ZC3H13, ZC3HAV1, ZEB2, ZFC3H1, ZFP36L1, ZFP36L2, ZMYM2, ZNF143, ZNF322, ZNF511, ZNF622, ZNF638, ZNF91, ZNHIT1, ZRANB2,
ZZZ3
